Relations of Homo sapiens KCTD14 in curated interaction databases, through Pathway Commons

KCTD14 interacts with ABCF3 (BioGRID) [PMID 33961781]; ACSF3 (IntAct/BioGRID) [PMID 26186194, 28514442, 33961781]; ANKS1A (BioGRID) [PMID 33961781]; CHUK (BioGRID) [PMID 33961781]; COASY (BioGRID) [PMID 33961781]; DHFR (BioGRID) [PMID 33961781]; DNAAF5 (BioGRID) [PMID 33961781]; FBXO7 (BioGRID) [PMID 27503909]; IKBKB (BioGRID) [PMID 33961781]; OXSR1 (BioGRID) [PMID 33961781]; PDXDC1 (BioGRID) [PMID 33961781]; PMVK (BioGRID) [PMID 33961781]; STK16 (IntAct/BioGRID) [PMID 25416956, 29892012, 32296183]; TCF4 (IntAct/BioGRID) [PMID 25416956]; TUBGCP6 (BioGRID) [PMID 26186194, 33961781]; UBXN6 (BioGRID) [PMID 33961781]; VCPIP1 (BioGRID) [PMID 33961781].